Organism: Xenopus tropicalis
Source: Alliance of Genome Resources disease annotations
Further genes annotated only to more specific terms: 304
Evidence codes: IEA electronic annotation

Associated genes (122):
- kif1a (kinesin family member 1A): implicated via orthology, IEA based on Kif1a (Mmu)
- gata6 (GATA binding protein 6): implicated via orthology, IEA based on GATA6 (Hsa)
- hspg2 (heparan sulfate proteoglycan 2): implicated via orthology, IEA based on trol (Dme)
- mkks (MKKS centrosomal shuttling protein): implicated via orthology, IEA based on MKKS (Hsa)
- rbbp5 (retinoblastoma binding protein 5): implicated via orthology, IEA based on Rbbp5 (Dme)
- myocd (myocardin): implicated via orthology, IEA based on Myocd (Rno)
- hcfc1 (host cell factor C1): implicated via orthology, IEA based on Hcf (Dme)
- lrp2 (LDL receptor related protein 2): implicated via orthology, IEA based on mgl (Dme)
- mybph (myosin binding protein H): implicated via orthology, IEA based on MnM (Dme)
- jpt2 (Jupiter microtubule associated homolog 2): implicated via orthology, IEA based on CG1943 (Dme)
- col6a2 (collagen, type VI, alpha 2): implicated via orthology, IEA based on COL6A2 (Hsa)
- rnf20 (ring finger protein 20): implicated via orthology, IEA based on Bre1 (Dme)
- wdr5 (WD repeat domain 5): implicated via orthology, IEA based on wds (Dme)
- rpl13 (ribosomal protein L13): implicated via orthology, IEA based on RpL13 (Dme)
- kmt2b (lysine methyltransferase 2B): implicated via orthology, IEA based on trx (Dme)
- chd9 (chromodomain helicase DNA binding protein 9): implicated via orthology, IEA based on kis (Dme)
- ctsg (cathepsin G): marker via orthology, IEA based on CMA1 (Hsa)
- prkd1 (protein kinase D1): implicated via orthology, IEA based on PRKD1 (Hsa)
- naa15 (N(alpha)-acetyltransferase 15, NatA auxiliary subunit): implicated via orthology, IEA based on NAT1 (Sce)
- rnf41 (ring finger protein 41): implicated via orthology, IEA based on RNF41 (Hsa)
- itpr1 (inositol 1,4,5-trisphosphate receptor type 1): implicated via orthology, IEA based on itpr1b (Dre)
- gpx3 (glutathione peroxidase 3): implicated via orthology, IEA based on GPX3 (Hsa)
- ube2r2 (ubiquitin conjugating enzyme E2 R2): implicated via orthology, IEA based on CDC34 (Sce)
- usp42 (ubiquitin specific peptidase 42): implicated via orthology, IEA based on scny (Dme)
- sp4 (Sp4 transcription factor): implicated via orthology, IEA based on SP4 (Hsa)
- LOC101730723 (forkhead activin signal transducer 3-like): implicated via orthology, IEA based on FOXH1 (Hsa)
- smad2 (SMAD family member 2): implicated via orthology, IEA based on SMAD2 (Hsa)
- wt1 (WT1 transcription factor): implicated via orthology, IEA based on WT1 (Hsa)
- tkt (transketolase): implicated via orthology, IEA based on TKT (Hsa)
- nkx2-6 (NK2 homeobox 6): implicated via orthology, IEA based on NKX2-6 (Hsa)
- nkx2-2 (NK2 homeobox 2): implicated via orthology, IEA based on tin (Dme)
- rnf40 (ring finger protein 40, E3 ubiquitin protein ligase): implicated via orthology, IEA based on Bre1 (Dme)
- fabp3 (fatty acid binding protein 3): implicated via orthology, IEA based on fabp3 (Dre)
- gata5 (GATA binding protein 5): implicated via orthology, IEA based on GATA5 (Hsa)
- chd8 (chromodomain helicase DNA binding protein 8): implicated via orthology, IEA based on kis (Dme)
- dnmt3a (DNA (cytosine-5-)-methyltransferase 3 alpha): marker via orthology, IEA based on Dnmt3a (Rno)
- smyd4 (SET and MYND domain containing 4): implicated via orthology, IEA based on smyd4 (Dre)
- foxj1 (forkhead box J1): implicated via orthology, IEA based on Foxj1 (Mmu)
- tbx2 (T-box 2): implicated via orthology, IEA based on TBX2 (Hsa); IEA based on tbx2a (Dre), tbx2b (Dre)
- lmna (lamin A/C): implicated via orthology, IEA based on LMNA (Hsa)
- ube2a (ubiquitin conjugating enzyme E2 A): implicated via orthology, IEA based on Ubc6 (Dme)
- sap130 (Sin3A associated protein 130kDa): implicated via orthology, IEA based on Sap130 (Mmu)
- gnptab (N-acetylglucosamine-1-phosphate transferase subunits alpha and beta): implicated via orthology, IEA based on gnptab (Dre)
- gdf1 (growth differentiation factor 1): implicated via orthology, IEA based on GDF1 (Hsa)
- gstm1 (glutathione S-transferase mu 1): implicated via orthology, IEA based on GSTM1 (Hsa)
- nphp4 (nephrocystin 4): implicated via orthology, IEA based on NPHP4 (Hsa)
- cdc34 (cell division cycle 34): implicated via orthology, IEA based on CDC34 (Sce)
- dpy30 (dpy-30, histone methyltransferase complex regulatory subunit): implicated via orthology, IEA based on Dpy-30L1 (Dme)
- vegfa (vascular endothelial growth factor A): implicated via orthology, IEA based on VEGFA (Hsa)
- gstt1 (glutathione S-transferase theta 1): implicated via orthology, IEA based on GSTT1 (Hsa)
- adamts19 (ADAM metallopeptidase with thrombospondin type 1 motif 19): implicated via orthology, IEA based on ADAMTS19 (Hsa)
- psmd7 (proteasome 26S subunit, non-ATPase 7): implicated via orthology, IEA based on Rpn8 (Dme)
- ifngr2.2 (interferon gamma receptor 2 (interferon gamma transducer 1), gene 2): implicated via orthology, IEA based on IFNGR2 (Hsa)
- pbx3 (pre-B-cell leukemia homeobox 3): implicated via orthology, IEA based on PBX3 (Hsa)
- myrf (myelin regulatory factor): implicated via orthology, IEA based on MYRF (Hsa)
- chd6 (chromodomain helicase DNA binding protein 6): implicated via orthology, IEA based on kis (Dme)
- rps24 (ribosomal protein S24): implicated via orthology, IEA based on RpS24 (Dme)
- cited2 (Cbp/p300-interacting transactivator, with Glu/Asp rich carboxy-terminal domain, 2): implicated via orthology, IEA based on cited2 (Dre)
- mybpc3 (myosin binding protein C3): implicated via orthology, IEA based on MnM (Dme)
- plcb2 (phospholipase C beta 2): implicated via orthology, IEA based on plcb2 (Dre)
- bhmt (betaine--homocysteine S-methyltransferase): implicated via orthology, IEA based on BHMT2 (Hsa)
- isl1 (ISL LIM homeobox 1): implicated via orthology, IEA based on ISL1 (Hsa)
- lefty1 (left-right determination factor 1): implicated via orthology, IEA based on LEFTY2 (Hsa)
- rpl14 (ribosomal protein L14): implicated via orthology, IEA based on RpL14 (Dme)
- rad21 (RAD21 cohesin complex component): implicated via orthology, IEA based on rad21a (Dre)
- LOC100485637 (myosin-7): implicated via orthology, IEA based on MYH7 (Hsa)
- usp36 (ubiquitin specific peptidase 36): implicated via orthology, IEA based on scny (Dme)
- egr4 (early growth response 4): implicated via orthology, IEA based on egr4 (Dre)
- dscam (Down syndrome cell adhesion molecule): implicated via orthology, IEA based on Dscam (Mmu)
- rfc1 (replication factor C subunit 1): implicated via orthology, IEA based on RFC1 (Hsa)
- LOC100490385 (glutathione S-transferase P 1): implicated via orthology, IEA based on GSTP1 (Hsa)
- notch1 (notch 1 receptor): implicated via orthology, IEA based on NOTCH1 (Hsa)
- mybpc1 (myosin binding protein C1): implicated via orthology, IEA based on MnM (Dme)
- nphp4.2 (nephronophthisis 4, gene 2): implicated via orthology, IEA based on NPHP4 (Hsa)
- nr2f2 (nuclear receptor subfamily 2 group F member 2): implicated via orthology, IEA based on NR2F2 (Hsa)
- jag1 (jagged 1): implicated via orthology, IEA based on JAG1 (Hsa)
- nfatc1 (nuclear factor of activated T cells 1): implicated via orthology, IEA based on NFATC1 (Hsa)
- abl1 (ABL proto-oncogene 1, non-receptor tyrosine kinase): implicated via orthology, IEA based on ABL1 (Hsa)
- chd7 (chromodomain helicase DNA binding protein 7): implicated via orthology, IEA based on kis (Dme)
- hcfc2 (host cell factor C2): implicated via orthology, IEA based on Hcf (Dme)
- kmt2a (lysine methyltransferase 2A): implicated via orthology, IEA based on trx (Dme)
- mthfr (methylenetetrahydrofolate reductase (NAD(P)H)): implicated via orthology, IEA based on MTHFR (Hsa)
- irx1 (iroquois homeobox 1): implicated via orthology, IEA based on IRX1 (Hsa)
- obsl1 (obscurin like cytoskeletal adaptor 1): implicated via orthology, IEA based on MnM (Dme)
- LOC101730710 (glutathione S-transferase P 1): implicated via orthology, IEA based on GSTP1 (Hsa)
- foxp1 (forkhead box P1): implicated via orthology, IEA based on FOXP1 (Hsa)
- rxra (retinoid X receptor alpha): implicated via orthology, IEA based on Rxra (Mmu)
- paxip1 (PAX interacting protein 1): implicated via orthology, IEA based on Ptip (Dme)
- dnmt1 (DNA methyltransferase 1): marker via orthology, IEA based on Dnmt1 (Rno)
- adcy4 (adenylate cyclase 4): implicated via orthology, IEA based on adcy2a (Dre)
- tab2 (TGF-beta activated kinase 1 (MAP3K7) binding protein 2): implicated via orthology, IEA based on TAB2 (Hsa)
- usp42l (ubiquitin carboxyl-terminal hydrolase 42-like): implicated via orthology, IEA based on scny (Dme)
- axin2 (axin 2): implicated via orthology, IEA based on axin2 (Dre)
- ash2l (ASH2 like, histone lysine methyltransferase complex subunit): implicated via orthology, IEA based on ash2 (Dme)
- LOC100495918 (C-type natriuretic peptide 1): marker via orthology, IEA based on NPPB (Hsa)
- gata4 (GATA binding protein 4): marker via orthology, IEA based on Gata4 (Rno) | implicated via orthology, IEA based on GATA4 (Hsa)
- gdf3 (growth differentiation factor 3): implicated via orthology, IEA based on GDF1 (Hsa)
- pdss2 (decaprenyl diphosphate synthase subunit 2): implicated via orthology, IEA based on Pdss2 (Dme)
- add1 (adducin 1): implicated via orthology, IEA based on ADD1 (Hsa)
- kmt2d (lysine methyltransferase 2D): implicated via orthology, IEA based on trr (Dme)
- cripto (cripto, EGF-CFC family member gene 1): implicated via orthology, IEA based on CRIPTO (Hsa)
- nkx2-5 (NK2 homeobox 5): implicated via orthology, IEA based on NKX2-5 (Hsa), Nkx2-5 (Mmu)
- wdr82 (WD repeat domain 82): implicated via orthology, IEA based on Wdr82 (Dme)
- ube2b (ubiquitin conjugating enzyme E2 B): implicated via orthology, IEA based on Ubc6 (Dme)
- tbx1 (T-box 1): implicated via orthology, IEA based on TBX1 (Hsa)
- ifngr2 (interferon gamma receptor 2 (interferon gamma transducer 1), gene 1): implicated via orthology, IEA based on IFNGR2 (Hsa)
- tbx20 (T-box 20): implicated via orthology, IEA based on TBX20 (Hsa); IEA based on H15 (Dme), mid (Dme) | marker via orthology, IEA based on TBX20 (Hsa)
- tmem260 (transmembrane protein 260): implicated via orthology, IEA based on TMEM260 (Hsa)
- vegfb (vascular endothelial growth factor B): implicated via orthology, IEA based on VEGFA (Hsa)
- kmt2c (lysine methyltransferase 2C): implicated via orthology, IEA based on Lpt (Dme)
- ube2g1 (ubiquitin conjugating enzyme E2 G1): implicated via orthology, IEA based on CDC34 (Sce)
- rbfox2 (RNA binding fox-1 homolog 2): implicated via orthology, IEA based on RBFOX2 (Hsa)
- foxh1 (forkhead box H1): implicated via orthology, IEA based on FOXH1 (Hsa)
- nono (non-POU domain containing, octamer binding): implicated via orthology, IEA based on NONO (Hsa)
- trip11 (thyroid hormone receptor interactor 11): implicated via orthology, IEA based on trip11 (Dre)
- son (SON DNA binding protein): implicated via orthology, IEA based on Son (Dme)
- ece1 (endothelin converting enzyme 1): implicated via orthology, IEA based on ECE1 (Hsa)
- plxnd1 (plexin D1): implicated via orthology, IEA based on PLXND1 (Hsa)
- naa16 (N(alpha)-acetyltransferase 16, NatA auxiliary subunit): implicated via orthology, IEA based on NAT1 (Sce)
- men1 (menin 1): implicated via orthology, IEA based on Mnn1 (Dme)
- rere (arginine-glutamic acid dipeptide repeats): implicated via orthology, IEA based on RERE (Hsa)
- mybpc2 (myosin binding protein C2): implicated via orthology, IEA based on MnM (Dme)

Disease: congenital heart disease
A physical disorder that is characterized by problems with the heart's structure that are present at birth.
Identifier: DOID:1682
Synonyms: congenital anomaly of cardiovascular system; congenital anomaly of heart; CONGENITAL HEART ANOMALIES; congenital heart defect; congenital heart defects; Heart Abnormalities
Parent terms: is a physical disorder; is a heart disease; is a Cardiovascular Abnormalities; is a Developmental Disease
Child terms with annotated genes: arrhythmogenic right ventricular cardiomyopathy (17); Barth syndrome (4); visceral heterotaxy (54); hydrolethalus syndrome (2); coarctation of the aorta (3); cardiofaciocutaneous syndrome (3); Simpson-Golabi-Behmel syndrome type 1 (1); Ohdo syndrome (1); Holt-Oram syndrome (2); 3MC syndrome 3 (1); dextro-looped transposition of the great arteries (10); impaired intellectual development and distinctive facial features with or without cardiac defects (1); craniofaciocardiohepatic syndrome (4); Li-Takada-Miyake syndrome (1); tricuspid atresia (1); aortic valve disease 1 (3); Larsen-like syndrome B3GAT3 type (1); Kleefstra syndrome (4); aortic valve disease 3 (1); McKusick-Kaufman syndrome (1); congenital heart defects, hamartomas of tongue, and polysyndactyly (1); cleft palate, cardiac defects, and intellectual disability (1); pancreatic hypoplasia-diabetes-congenital heart disease syndrome (1); X-linked cardiac valvular dysplasia (1); Frank-Ter Haar syndrome (1); Aarskog syndrome (4); CHIME syndrome (1); congenital heart defects, dysmorphic facial features, and intellectual developmental disorder (1); patent ductus arteriosus (16); Ebstein anomaly (1); Noonan syndrome with multiple lentigines (4); Marfan syndrome (32); VACTERL association (9); heart septal defect (62); long QT syndrome (28); Noonan syndrome (30); Turner syndrome (2); Wolff-Parkinson-White syndrome (5); scimitar syndrome (2); Isolated Noncompaction of the Ventricular Myocardium (23); 22q11 Deletion Syndrome (38); Congenital Heart Defects, X-Linked (1); Cardiac Valvular Dysplasia (3); Congenital Heart Defects, Multiple Types (3); Alagille syndrome (2); dextrocardia (16); hypoplastic left heart syndrome (8)
